# presynaptic active zone assembly

Organism: Sus scrofa
Source: Gene Ontology annotations
Aspect: biological process
Evidence codes: IBA biological aspect of ancestor

The aggregation, arrangement and bonding together of a set of components to form a presynaptic active zone. The presynaptic active zone is a specialized region of the plasma membrane and cell cortex of a presynaptic neuron; encompasses a region of the plasma membrane where synaptic vesicles dock and fuse, and a specialized cortical cytoskeletal matrix.

Genes annotated directly (2):
- BSN (bassoon presynaptic cytomatrix protein): involved in, IBA
- PCDH17 (protocadherin 17): involved in, IBA

Identifier: GO:1904071
Synonyms: pre-synaptic active zone assembly; pre-synaptic active zone formation; presynaptic active zone formation
Parent terms: is a cellular component assembly; is a presynaptic active zone organization; part of presynapse assembly
